GO term: prospore membrane leading edge
Species: Candida albicans SC5314
Database: Gene Ontology annotations
Description: The region of the prospore membrane that extends to surround the spore nucleus; coated with specific proteins that are thought to play a role in prospore membrane organization.
Identifier: GO:0070056
Synonyms: forespore membrane leading edge
Parent terms: is a membrane; part of prospore membrane
Aspect: cellular component
Evidence codes: IEA electronic annotation

Genes annotated directly (1):
- SSO2 (syntaxin): located in, IEA
